# amelogenesis imperfecta type 4

Organism: Homo sapiens
Source: Alliance of Genome Resources disease annotations
Evidence codes: IAGP association of genotype and phenotype

An amelogenesis imperfecta which can has material basis in mutation in the DLX3 gene.

Associated genes (1):
- DLX3 (distal-less homeobox 3): implicated, IAGP

Identifier: DOID:0110053
Synonyms: AI4; AIHHT; Amelogenesis Imperfecta, Hypomaturation-Hypoplastic Type, with Taurodontism; amelogenesis imperfecta type IV; HYPOMATURATION-HYPOPLASTIC AMELOGENESIS IMPERFECTA WITH TAURODONTISM
Parent terms: is a autosomal dominant disease; is a amelogenesis imperfecta
